Neurologic Manifestations
Homo sapiens, DisGeNET, curated associations

UMLS: C0027854
Class: Finding

Associated genes (5):
- ATP7A (ATPase copper transporting alpha): score 0.30; CTD; 2 papers
- GDNF (glial cell derived neurotrophic factor): score 0.30; CTD; 1 papers
- PITX3 (paired like homeodomain 3): score 0.30; CTD; 1 papers
- ALDH5A1 (aldehyde dehydrogenase 5 family member A1): score 0.30; CTD; 1 papers
- CNDP1 (carnosine dipeptidase 1): score 0.30; CTD; 1 papers
